NEK6 (NIMA related kinase 6)
Homo sapiens, KEA3, BioGRID 2021 library

Content: binding partners from BioGRID

Interacting proteins (142):
LRPPRC PRDM16 ZNF343 USP9X PBX4 TRIP4 MYO1C ZNF24 IKZF1 CCDC85B RELB EFHC2 KRT34 CCDC120 FHL5 NECAB2 DDIT4L GLIS3 MYOG TNK2 MCM7 SMUG1 DERA MEOX2 KRTAP13-1
ATF4 TCF4 GOLGA6L2 PLEKHA7 RBBP6 ZNF774 LZTS2 CDC42 PTPRD ZCCHC7 HSCB EML2 PAK6 SAXO5 XPO5 PSMD2 TRIM23 PCID2 BEND7 ZC2HC1C TRIM54 COG6 SAXO1 KRTAP10-8 HOMEZ
GFAP KRT40 PTPN21 TEPSIN BHLHE40 RBAK KCTD5 CCAR2 CBY2 IPO4 PRICKLE4 KATNBL1 GIGYF1 TASOR2 ERCC6L2 METTL15 CEP76 SLC1A5 ZFP90 RUVBL2 KDELR1 LZTS1 RPS7 UBXN11 KRT75
SORBS3 PRDM6 CCDC136 GCN1 IL13RA2 TLE5 HOXA1 ANKRA2 TRAF2 HOOK2 EML4 NUP93 XIAP PRAM1 HNRNPL ARHGAP33 NEK9 TCF12 DPH2 PPP1R16A KRT31 LAMP2 DYNLL1 ZNF688 FAM220A
NUDT16L1 TFIP11 CIRSR NEK6 HACD3 TRIM27 RIMBP3C SPRY3 GRIP1 MYOZ3 DES MBD3L1 SH3RF2 KRTAP13-3 KIAA1328 SMC3 FOXJ3 PICK1 NIF3L1 CFP ARRB1 INCA1 NEFL CDC37 ZNF438
IKZF3 NFATC1 NEK7 PHF1 PTN PRDX3 IHO1 HOXB6 ZNF587 LNX1 KRT8 LAMP3 ZRANB1 CTBP2 FANCI EML3 HSD17B14
